# organelle disassembly (GO:1903008)

Organism: Caenorhabditis elegans
Source: WormEnrichr library Coexpression Predicted GO Biological Process 2018
Set type: genes predicted for the term from their co-expression with genes already linked to it

Genes (128):
abi-1, air-1, aka-1, ani-1, aph-1, apr-1, ari-1.4, atx-3, bath-42, C04B4.2, C47E12.2, C55B6.1, cdc-25.1, ced-4, cpb-3, cpna-3, crml-1, csb-1, cyb-2.1, cyb-2.2, czw-1, daf-18, dhhc-3, drsh-1, dvc-1,
edc-3, efl-1, ergo-1, F40F8.11, F52B5.2, fem-3, fsn-1, gld-3, glp-1, gna-2, gon-14, gon-4, gpd-1, hmp-2, hop-1, hpr-17, hsr-9, hxk-1, icp-1, ifet-1, ima-2, inx-14, inx-22, isw-1, jmjd-2,
lag-1, lat-1, lex-1, mans-4, marc-3, mcm-7, meg-1, meg-2, meg-3, meg-4, mel-26, mes-1, mes-4, mex-1, mex-5, mex-6, mig-5, mom-2, mre-11, mtm-3, nasp-2, npp-10, npp-22, npp-8, ntl-2.2,
num-1, oma-2, orc-1, pak-2, patr-1, pgap-1, pgm-3, pie-1, plk-1, pos-1, ptr-2, puf-5, puf-6, pup-2, pzf-1, ran-3, rbbp-5, rbg-3, rcor-1, rde-3, rnr-1, rpt-1, samp-1, snpc-1.2, spd-2,
spn-4, spsb-2, sqv-5, sqv-7, srgp-1, sun-1, sup-17, sur-2, szy-4, T12C9.7, tbp-1, tdpt-1, tsp-12, uba-1, ufd-3, unc-40, unc-59, unc-71, usip-1, usp-46, usp28, vps-39, wee-1.3, zif-1, zipt-11,
ztf-8, zwl-1, zyg-11
